Nucleobindin-1 (NUCB1)
Therapeutic Target Database, literature-reported target

Gene: NUCB1
Synonyms: NUC; CALNUC
Function: Major calcium-binding protein of the Golgi. May have a role in calcium homeostasis (By similarity).

Drugs by highest clinical status
Investigative: MJN228 (antagonist); KML110 (antagonist)
